Organism: Sus scrofa
Source: Gene Ontology annotations
Aspect: biological process
Evidence codes: IBA biological aspect of ancestor; IEA electronic annotation

Genes annotated directly (2):
- LIN7C (lin-7 homolog C, crumbs cell polarity complex component): involved in, IEA
- PALS1 (protein associated with LIN7 1, MAGUK p55 family member): involved in, IBA; IEA

Further genes annotated to more specific terms (21):
- PDPN (podoplanin)
- TBX20 (T-box transcription factor 20)
- RHOA (ras homolog family member A)
- HBEGF (heparin binding EGF like growth factor)
- MMP12 (matrix metallopeptidase 12)
- FLRT3 (fibronectin leucine rich transmembrane protein 3)
- ITGA5 (integrin subunit alpha 5)
- CD44 (CD44 molecule)
- PHACTR4 (phosphatase and actin regulator 4)
- COL5A1 (collagen type V alpha 1 chain)
- PLET1 (placenta expressed transcript 1)
- DDR1 (discoidin domain receptor tyrosine kinase 1)
- ADAM17 (ADAM metallopeptidase domain 17)
- ARHGAP35 (Rho GTPase activating protein 35)
- PDCD10 (programmed cell death 10)
- ARHGAP24 (Rho GTPase activating protein 24)
- BMP7 (bone morphogenetic protein 7)
- NOTCH1 (notch receptor 1)
- DLL4 (delta like canonical Notch ligand 4)
- WNT7A (Wnt family member 7A)
- SOX11 (SRY-box transcription factor 11)

GO term: morphogenesis of an epithelial sheet
The process in which the anatomical structures of an epithelial sheet are generated and organized. An epithelial sheet is a flat surface consisting of closely packed epithelial cells.
Identifier: GO:0002011
Parent terms: is a morphogenesis of an epithelium
Child terms with annotated genes: pericardium morphogenesis (5); closure of optic fissure (2); epiboly (14)
